Ovarian Cancer
Homo sapiens, Enrichr library Elsevier Pathway Collection

Set type: genes taking part in a curated pathway
Resource: http://www.transgene.ru/disease-pathways/

Genes (130):
ACTB ACTL6A ACTL6B AKT1 APAF1 APC ARID1A ARID1B ATM AXIN1 BAD BAX BCL2 BCL2L1 BDNF BRAF BRCA1 BRCA2 CASP3 CASP9 CDC20 CDKN1B CHEK1 CHEK2 CREB1
CREBBP CSNK1A1 CTNNB1 CYCS DLL1 DLL3 DLL4 DVL1 EGF EGFR EP300 ERBB2 ERBB3 ERBB4 ESR1 FBXO5 FLT1 FLT4 FOS FOXO1 FOXO3 GAB1 GRB2 GSK3B HBEGF
HES1 HGF HIF1A HRAS IGF1 IGF1R IGF2 INS IRS1 JAG1 JAG2 JAK1 JAK2 JUN KDR KRAS LEF1 LPAR2 LPAR3 LRP5 LRP6 MAML1 MAML3 MAP2K1 MAP2K2
MAP2K3 MAP2K4 MAP3K5 MAPK1 MAPK10 MAPK3 MAPK8 MAPK9 MDM2 MET MTOR MYC NCOA1 NCOA3 NOTCH3 NRG1 NTRK2 PDGFA PDGFB PDGFC PDGFD PDGFRA PDGFRB PDPK1 PIK3CA
PIK3R1 PPM1D PTEN SHC1 SMAD2 SMAD3 SMAD4 SMARCA4 SMARCB1 SMARCC1 SMARCC2 SMARCD1 SMARCD2 SMARCD3 SMURF1 SMURF2 SOS1 SP1 SRC STAT3 STAT5A TCF4 TGFA TGFB1 TGFBR1
TP53 VEGFA VEGFC VEGFD WNT7A
